spinocerebellar ataxia 14
Xenopus laevis, Alliance of Genome Resources disease annotations

An autosomal dominant cerebellar ataxia that is characterized by progressive ataxia, dysarthria and dysphagia, has material basis in mutation in the PRKCG gene.

Identifier: DOID:0050964
Synonyms: PRKCG-related condition; PRKCG-RELATED DISORDERS; SCA14; spinocerebellar ataxia type 14
Parent terms: is a autosomal dominant cerebellar ataxia
Evidence codes: IEA electronic annotation

Associated genes (2):
- prkcg.L (protein kinase C gamma L homeolog): implicated via orthology, IEA based on PRKCG (Hsa)
- prkcg.S (protein kinase C gamma S homeolog): implicated via orthology, IEA based on PRKCG (Hsa)
